Organism: Homo sapiens
Source: miEAA, miRPathDB GO Biological process mature

microRNAs (12):
hsa-miR-185-5p hsa-miR-429 hsa-miR-100-5p hsa-miR-200b-3p hsa-miR-200c-3p hsa-miR-324-5p hsa-miR-186-5p hsa-miR-18a-5p hsa-miR-331-3p hsa-miR-574-3p hsa-miR-296-5p hsa-miR-92a-3p

microRNA set: regulation of transcription from RNA polymerase II promoter in response to hypoxia
